Organism: Rattus norvegicus
Source: Rat Genome Database disease ontology annotations
Evidence codes: ISO sequence orthology

Genes annotated directly (1):
- Large1 (LARGE xylosyl- and glucuronyltransferase 1): ISO from OMIM; ISO from ClinVar PMID:12966029

Disease: congenital muscular dystrophy-dystroglycanopathy type A6
A congenital muscular dystrophy-dystroglycanopathy type A that has material basis in homozygous or compound heterozygous mutation in LARGE on 22q12.3.
Identifier: DOID:0111242
Synonyms: congenital muscular dystrophy-dystroglycanopathy with brain and eye anomalies type A6; MDDGA6; muscular dystrophy-dystroglycanopathy (congenital with brain and eye anomalies), type A, 6; Walker-Warburg syndrome or muscle-eye-brain disease, LARGE-related
Parent terms: is a congenital muscular dystrophy-dystroglycanopathy type A
